Factor: TBP (TATA-box binding protein) (part 2 of 9)
Species: Homo sapiens
Database: GTRD 20.06
Method: at least one ChIP-seq meta-cluster of the factor in the promoter, -1000 to +100 bp from the transcription start site

Bound genes, continued:
NRBF2, MASP2, KPNA2, TGFBR1, SQOR, RNA5SP335, ENSG00000228485, RPL36AP49, AP3S2, ENSG00000225710, RNA5SP178, LHB, AGTPBP1, NUDT19P5, MIR4638, LRRC58, ATL3, RNU6-1244P, ENSG00000230866, SCUBE2, FBN1-DT, YIPF7, ASIC1, ENSG00000278952, PDXDC2P,
SNX5, ZNRF1, U2SURP-AS1, GTF2A1-AS1, TMX1, NOL4L-DT, PDZD8, TMEM127, PRAME, ZNF555, AP001062.2, RNF157-AS1, TNFRSF10A, GCSAM, KY, STK10, LINC02579, KRTAP10-1, RNU4-77P, ETHE1, TMEM175, MCRIP2, PDE7B-AS1, SLC39A3, ENSG00000283138,
SHOX2, RANBP9, GOLGA4-AS1, DSN1, AC027682.4, AC007384.1, PGGT1B, NRAS, TNRC6B, EEF1G, DSCAML1, TMC2, AC064805.1, AK7, AC034213.1, SSX2IP, MATN4, AGXT, ENSG00000282840, PPP1R2, SLC38A5, TMC1, FUZ, GNRHR2, LINC02076,
LINC01116, TRUB1, BICRAL, SPATA20, RNA5SP263, RAB1B, NDFIP1, AFF4-DT, HELB, ENSG00000267618, LOC105370777, ENSG00000257289, ETFRF1, SDHB, GXYLT2, RAB4B, MPP3, ENSG00000279650, LZTR1, ENSG00000272277, ROBO1, ENSG00000273628, SMDT1, TULP3, ENSG00000268889,
MGAT1, OAZ2, AC009053.2, AC121757.1, CHST12, AC123912.1, ENSG00000228613, KCTD17, FMNL3, APOBEC4, ENSG00000271991, AC111170.1, ENSG00000231294, ENSG00000255819, MEX3B, CREB3L4, PCBD2, ZSWIM6, RPS18P4, ZC3H10, FCGR1A, CEP95, LINC01902, GLS, GTF2F1,
HYCC2, SNX31, CHCHD1, RAB5IF, RAET1G, TTLL1, MIR6767, PHF21A, TRDMT1, SNORD48, AC092652.2, ENSG00000167807, VSTM4, CFAP418-AS1, RNASE12, ENSG00000258072, PPP4R3A, LOC101927588, ZBTB16, ENSG00000253102, STRN4, ZNF513, SV2C, LDAF1, PRPF38A,
MIR762, RPS4X, LRP12, CCDC61, ENSG00000258404, TRIP4, LRRC7, ENSG00000274381, MINDY1, SPICE1, KLHDC1, TMCC1, ENSG00000235354, AADAT, RHOBTB1, ENSG00000261606, ENSG00000259848, RBM22, AC127521.1, ENSG00000180071, XPOTP1, ENSG00000271985, ALDH2, ENSG00000279152, LPP,
RWDD4, MIR1-1HG, ENSG00000270255, MICB, ENSG00000237171, HSPA2, ENSG00000226864, ENSG00000256966, AC008667.1, LINC01300, CSNK2A2, SACK1D, SIAE, MYRF, DLX2, ZNF254, TRAJ35, PANO1, IL6ST, AQP4-AS1, TPK1, VGF, INO80, ENSG00000259700, ENSG00000229988,
AC087311.2, LOC105370103, HIC1, COX5B, NME2, UBE2B, AC243571.2, CLDN1, CAPN3, STARD13, ENSG00000237775, MACO1, GIHCG, SDE2, TEKTIP1, FJX1, AL359551.1, LINC00304, ENSG00000261635, AOX2P, CLPTM1, ZNF35, RHD, PRR12, SH3GLB1,
FAM107B, AL596087.3, AC034102.6, AL358472.4, ENSG00000230026, DHX58, TREM2, ENSG00000280265, LCE1E, DDX60, MIR7845, MIR4492, RPL14, RNA5SP40, ENSG00000278217, ZNF564, TCP11L1, CNOT6L, AP2A1, TMEM38A, MYCBP, ITIH3, VPS4A, ENSG00000225806, TMEM184B,
ENSG00000275609, MPZ, CHAC2, ST6GALNAC4, FLOT1, ENSG00000253390, FH, THAP12, APOBEC3G, ENSG00000226149, RTN4RL2, TRIM39, ACAD9, FOXD3, APRT, AC023137.1, WNT9A, PDLIM4, ENSG00000258633, ENSG00000268858, FAM86C1P, AC027307.3, ANGPTL2, ASB10, TMEM60,
MRPL32, ZNF675, SLC25A38, LMBR1L, LILRA5, RPL23AP77, TFAP4, SUSD4, GMEB2, HSD11B2, VPS33B, NR1H2, KHK, LOC100420746, ENSG00000120341, TMEM72, CCL20, CNEP1R1, ENDOG, ACRBP, MAF, ENSG00000239899, SMAD7, AC005394.1, SCO2,
CABIN1, AC245140.2, MINDY2, ETNK1, C9, ENSG00000259562, KLF1, TRIAP1, AP005262.2, ZRANB2, ENSG00000235424, PPCDC, ENSG00000261475, GLIS3, SARAF, SOCS7, TTTY14, ZYX, PPP1R8, CYTOR, ISM2, GPCPD1, ALS2CL, ARMH4, LINC00491,
MRPS27, ENSG00000260774, ZNF660, ENSG00000227910, ENSG00000224666, IDE, BCL2L15, ZNF114, PLXNB2, ENSG00000227417, ENSG00000230091, TBL3, MFGE8, TECPR2, ALG13, AC082651.4, ENSG00000228265, CEBPB, SS18, PIWIL2, SNX10, FYCO1, PTGER3, SPAG9, ENSG00000267827,
TPRG1, INO80D, RPL10P8, UQCRB, MFN1, NUDC, EFNA3, TFR2, MAD2L1BP, LRGUK, FAM20C, LOC105369736, ENSG00000231170, CLCN5, PSMD8, THRB, PSMA5, ARPC4, YAE1-DT, ZNF79, LOC107985535, NEDD8, SLC11A2, AL049833.2, IWS1,
PAXBP1-AS1, SLC25A18, UBN1, AP000347.2, USP35, SPSB4, CCDC141, SCNN1A, AC069209.1, KDM1B, CERS2, LINC02168, AC209154.1, NEIL2, CR1, DUSP2, ENSG00000275674, TSNAXIP1, ENSG00000243514, EXOSC7, RAB35-AS1, SLC61A1, CEP55, ZMIZ2, ZNF385D,
MMACHC, TSSC4, OPRL1, NDUFB7, AC015712.7, ENSG00000232594, RAD23B, KRT18P52, ENSG00000251026, SLC25A6P4, UBE2Q2P1, WDR86, AR, DANT2, ENSG00000260650, AL022157.1, STARD7, EFNA1, RAD9B, RETREG1, BOD1, AIFM1, CCDC18, AC016716.2, VWA5A,
TCERG1, ENSG00000272476, ENSG00000254555, PTPDC1, TMEM35B, RN7SL273P, ENSG00000224431, SDHC, LOC105370047, KIAA1586, DCAF8-DT, SNORD88B, IPO4, AIDA, KHDC1, ENSG00000278667, SFXN4, MLKL, USP22, CALB1, AC093904.1, AC097532.2, ENSG00000280040, ENSG00000272164, AC084018.2,
MIR4441, AC092140.2, ENSG00000203416, ENSG00000280376, IGDCC4, BIRC7, LOC284788, CHRM3, AC004917.1, LINC01734, CD81, PCNX1, SMARCB1, CFL1P1, ENSG00000242756, NQO1, DBF4B, ACTN4, MRPL58, ZNF765, SPTSSA, B3GALNT2, AC069148.1, ZDHHC20, KLKP1,
TCF4, ABTB2, DAGLA, FLVCR2-AS1, CHCHD4, AC069185.1, HPDL, ARHGEF25, SNHG3, ENSG00000257476, TLX3, AC010198.1, AK1, DDX50, GRM8, PADI4, PRICKLE3, ZNF486, ENSG00000206417, AL158147.1, SNORD116-9, NR4A3, ENSG00000258691, CEP19, SLC9A7,
FSD1L, RBMS2, AL354794.1, GNAI3, ENSG00000187172, NKRF, KRT26, FZD7, EMC6, ENSG00000159247, PCGF5, ENSG00000230056, C9orf43, RN7SL653P, MT1X, NFIX, HOXB5, LINC02434, SHC1, GMFB, RABGAP1, BTN3A1, CC2D2A, GPX4, TMED2,
AL160408.2, TRMT1L, ENSG00000264845, PDP2, RNF122, MKRN1, OTX2, ENSG00000226965, TMPO, PRKAR1B-AS1, TUG1, AC013762.1, NFKBIE, ENSG00000267180, WDR20, BTF3L4, MED15, KLK7, ZNF394, C11orf52, SNORA64, ENSG00000279040, AC019254.2, VPS72, AC006065.4,
CARD11, ARFGEF3, PECR, HLX, EIF2D, PKDCC, CSNK1A1P1, RN7SL441P, SP6, RNF8, LINC03143, MIR6744, ENSG00000253618, SCAMP5, LTBP3, ZNF519, LCMT1, AC073283.2, ABCC12, CHMP4C, MIR93, CSF2RA, EGR3, TPM3P9, CDC6,
AC008115.3, TGFBR2, MIR4734, ENSG00000226133, RTCA, SPTSSB, ZNF44, LTF, THOC7, DCXR-DT, SON, ZNF69, GPR160, PSMG4, LAMA2, ENSG00000249572, HOXD11, C4orf46, ENSG00000233806, ING2, LNX1-AS2, ENSG00000256028, SCNN1G, ZNF702P, HMGB1P5,
DNMT3A, APMAP, ZFP69B, ENSG00000268510, ENSG00000266794, CFTR, SVIL-AS1, CKAP5, IST1, PIGR, WBP2, ELAPOR1, BMP1, AC135050.6, ACAT2, RNF113A, LINC00467, LINC01257, ATP6V0E2, ENSG00000242337, LAGE3, DNM3, PTDSS1, TPBG, AC113192.1,
RPL21P124, RPL34-DT, TMEM109, NOTCH2P1, LINC02971, TTC21B, BHLHE22, TMEM165, AC115099.1, ANKRD17-DT, CRCP, FAM169A, ENSG00000279711, SCUBE1-AS1, ENSG00000270655, TAS2R41, RFX2-AS1, ZNF280A, IQCN, PADI2, ZMYND19, ENSG00000267165, CKS2, TBC1D13, PANK4,
NPNT, ENSG00000267001, ENSG00000280046, HNRNPD, BRMS1L, COX7C, PRELID2, ATP10A, DDHD1, SLC12A4, TTLL4, N4BP2, PMS2P3, RNU4-32P, TUB, RASGEF1B, RN7SL798P, TSPAN4, SPATA13, LOC101927344, PCMTD1, Z98884.1, MB21D2, ADAP2, ZNF252P-AS1,
ALKBH3, SYP, SIGLEC6, ETV5, C19orf53, ENSG00000237804, METTL25B, TWIST1, AC025187.1, CSMD2, ANP32A, AC090617.1, ENSG00000227118, CCDC144NL, TMEM106A, ZNF614, MIR4289, AC004691.1, SNAPC5, AC073842.2, CLCA2, ZC3H14, TBC1D22B, FKBP3, FHIP1A,
CALCP, DNMT1, PACSIN2, SFRP4, ENSG00000232909, ENSG00000234685, MTX1, SRD5A1, ENSG00000264772, AC022784.3, ENSG00000256879, GRK6, PPP1R27, ZBTB4, MAGOHB, ENSG00000260905, MAML2, GSTP1, ENSG00000269693, CARHSP1-DT, CASP2, NLRX1, SEC23A-AS1, OPA3, CIDEB,
RPL6P25, TXNDC11, AC040914.1, TMEM65, MAVS, SERPINF1, C1GALT1C1, ENSG00000273062, UBE2F, MIR647, LMO7, PGRMC1, ENSG00000267581, ARHGAP42-AS1, PDLIM7, MRPL22, LYRM9, HES5, ENSG00000259635, MIR34AHG, FGF6, UPK3B, MAN2A1, ENSG00000271380, WRAP53,
C2CD4A, RNU6-336P, AC084871.1, AL049796.1, CRYBA4, ALDH1L2, ENSG00000225039, ENSG00000258542, ENSG00000280426, ENSG00000227195, NSL1, TRAPPC10, ZNF236, RNF128, MRPL16, ENSG00000235159, PES1P1, IFNAR2, PLEKHA4, AP1G2, TRAPPC5, TTF1, MCTP2, PPM1M, LINC02221,
PTPRD, TRADD, ELAC1, FAM151B, DOCK6, AC108673.2, EXOC3L1, ARHGAP42, TRIM37, MYL2, PDE4D, PPIP5K2, MIR128-2, RHPN1-AS1, SLC22A1, TRAJ27, LINC02583, MST1R, FTX, TSLIG3B, FAM24B, MIR3934, RPL34P35, RNF111, SNAPC4,
WDR27, CXCR6, SEMA3C, ENSG00000202260, AP000547.3, ZNF624, XDH, LINC02323, LINGO1-AS3, MTMR1, ASGR1, PNLIPRP1, DENND3, APTR, ZNF467, CRACD, ANGPTL8, GLIPR2, PPM1D, ENSG00000233705, PRUNE2, MTHFS, FGA, LINC01909, ZFAND2A-DT,
ENSG00000283549, RBFOX3, MET, ENSG00000273623, ENSG00000226942, MBTPS2, QSOX1, CLMP, SPATA8, BLOC1S1, ENSG00000280151, LOC105371762, ENSG00000225969, MIR548AW, ZEB1-AS1, DGCR8, AL031274.1, JADE1, VKORC1, AC005609.4, CEP63, MT-TT, ENSG00000250600, TMEM248, MIR3973,
APOL2, DDX24, STYXL1, AC022706.1, C1orf220, ZMYM1, CATSPERQ, CC2D1A, THUMPD3, RPS26, NPY1R, ZNF570, FEM1B, LCP2, DYNC2LI1, ENSG00000227766, ASPNAT, RPL18P4, PHAX, REDIC1, ENSG00000234476, HRK, ENSG00000276087, RUFY4, C8orf58,
MIR9-1HG, MIB2, ST6GALNAC6-1, TMEM131L, LOC115308161, RNA5SP441, KMT2D, DCTN6-DT, CYP17A1, MAST1, KLHL12, RNU6-1008P, CPA5, CLEC11A, CALM2, ENSG00000232696, AL390860.1, TMEM198, APOBEC3F, ENSG00000259354, CYP24A1, DHX37, GNAT1, TWIST2, SUGT1,
OBSL1, UBE2J2, ROM1, EPM2AIP1, ENSG00000232455, IFI6, RNU6-323P, MIR4733, POLR2F-AS1, NEUROG3, MTDHP1, SLC2A8, VWA3A, LYRM2, MARCKS, ELOF1, KLF13, C19orf25, PGAM2, SLC16A1, ARPC2, DDX51, AC055811.1, BST2, ADGRG1,
RMC1, SYNJ2BP-COX16, KLHL8, UBE2K, ENSG00000249359, TFAP2C, MIR1538, HCCS-DT, IL3RA, FANCD2OS, LINC01558, NAV2, DDR2, GIMAP2, GPATCH2L, GRIK1-AS3, TRPV1, DGKE, SPNS1, TOB2, SAPCD2, DRC7, ELOA-AS1, COX11, OTUD7B,
ZC3H13, ING3, ENSG00000258539, BDH1, RSL1D1, DPP3, ACTR8, GTF2I, FHIP1B, AC092849.2, DHDH, AC092279.1, PTOV1, PRCC, ENSG00000201715, GRIK1, CCM2L, SDHD, GRHL2-DT, ENSG00000251298, ENSG00000124593, AC105275.2, DDX52, MTMR3, NCOA5,
PSMD2, BAP1, LCA5L, GRWD1, NPTXR, OGFR, ENSG00000279551, CYSRT1, ENSG00000224911, LINC01644, AC093424.1, ATP6V0B, SPPL3, MYRF-AS1, ZNF816-ZNF321P, SEC24B-AS1, CYP7B1, BZW2, RAB5C, ARMC9, FRYL, MASTL, PUM3, HOXB8, ENSG00000279397,
GAL3ST4, AC116025.2, ATP6V1B1-AS1, ENSG00000273961, AC017104.3, ENSG00000272619, SNHG28, TSNAX, IRAK1BP1, SLC16A6, C7orf25, MAP7, TMEM254, RASGRF1, UNC45A, ENSG00000253633, CACNA2D4, ENSG00000230695, AC020891.1, POGLUT1, AP4E1, AL136307.1, MBNL1, CFAP157, LTBP2,
RNF157, FCSK, LINC02609, AC020978.4, NACC2, ENSG00000238250, ENSG00000278797, RNU6-40P, SDHAP4, HSD17B4, AC006511.4, MIR4710, LINC01684, FBXO7, ENSG00000255144, AC105020.6, NAT16, LOC105372480, IBTK, PRRT1B, RANGRF, AC018653.1, RN7SL2, LEFTY1, ENSG00000232709,
GPHA2, MIR142HG, ZBTB20-AS4, PEX26, LOC100422526, ENSG00000266969, PSD3, FIGN, LINC01585, PPFIA1, TCF19, RHBDF2, AC009133.4, TIMM17A, CCNB1, AC104564.3, TRIP13, MIR6857, PTPN2, LOC105369147, ENSG00000279010, AGER, GCLC-AS1, USP3, RAB3C,
KPNA1, ISOC2, RCAN1, TRIM44, ENSG00000260093, SLC17A9, RNU2-17P, AC067750.1, ENSG00000248840, LINC02525, LINC02453, ENSG00000246250, IKBKE, SNX33, TTC13, MT-TL2, SLC1A4, LGALS4, ENSG00000214549, ELOVL2-AS1, LOC105374655, SNAPC2, RNU105C, RNA5SP421, AF111167.1,
TMEM121, ENSG00000254387, RPL7P7, RNA5SP46, AZGP1, SEMA6C, ZNF829, MIR7515, LINC00870, RIOK3P1, HJV, SCARB1, ENSG00000281126, DLL4, ANXA6, RERG, ENSG00000259556, BCAP31, LOC124908064, ENSG00000236380, MEN1, ENSG00000282682, ENSG00000237643, STX5-DT, JUP,
DMP1-AS1, ZC2HC1C, HEATR4, KCTD7, FAM222B, CEBPA, CYRIB, PRR23E, ADH6, MRGPRX13P, AQP5-AS1, TMEM179B, SNORD45C, EMG1-1, MRC2, AC019349.1, CTSE, RPS15AP19, SZRD1, SCN4B, AC090912.1, ZNF503-AS2, NPHP4, AC025287.2, NDUFAF4,
ENSG00000283097, RNU1-2, AC009403.2, ANKS1A, SLC6A17-AS1, ENSG00000259826, KCNAB3, MUS81, CHMP5, PLPP1, WTIP, DNAI7, MRPL49, FMR1-AS1, PARD6B, LOC100130357, ZNF225, CACNB3, SENP7, LINC00327, NKX3-2, ORC6, AC005225.1, CYLD, TM4SF20,
MRPS18B, ENSG00000220871, DNHD1, DHH-AS1, ENSG00000224078, ENSG00000264538, GP2, GAS2L1, ZNF217, PDCD2L, ENSG00000232874, NRBP1, TCEAL4, LINC02281, NUDT21, HDAC3, AC004825.2, ENSG00000120709, ELP5, RBM19, ATP2B2, ATXN1L, CAMKK2, KRABD5, MRPL54,
ITGB3BP, AC051619.7, SULT1C2, ENSG00000258114, PIP4P1, TBC1D24, ENSG00000260729, MT-RNR2, IGLV4-60, GLB1L2, RAP1GDS1, ENSG00000229672, RELT, AC005962.1, FOXL1, AP003064.1, IL20, GLT8D1, OXNAD1, NET1, NDST3, ENSG00000259621, AC015726.2, CCN3, TRMT61B,
MIPOL1, ERI3, MIR581, FAM43B, TSACC, LACTB, LUZP2, NAALAD2, ENSG00000233170, PIP5K1A, TPD52L2, DDX49, MARCHF6-DT, ENSG00000281039, RPL7, CCDC28B, ZNF500, CYB5D1, HOXC6, DENND1B, IVNS1ABP, DDRGK1, ZNF586, RBM48, SEC61A1,
SRXN1, THEMIS2, ATP6V1G2-DDX39B, TMEM185B, TIMM17B, ZNF629, MLXIPL, ANP32E, CIMAP3, KLHDC7A, PPP1R16A, ENSG00000251279, AC013726.1, CD300C, DRC3, MIR7111, ENSG00000254497, CDK19, HADH, IGHVII-60-1, AK9, CD151, IFNGR2, ENSG00000254887, ZKSCAN5,
ZNF627, TMEM186, AC040170.1, LINC02908, LGALS8-AS1, FAM149B1, GOT1, BTBD16, HMGB3P28, IGLV1-36, KLKB1, ATP5MC2, IL16, CARD14, GJB1, RNU6-778P, MPV17L, DNAJC7, MIGA2, RN7SL556P, TNFRSF10A-DT, LCEP1, AC106744.1, SNORD33, PCSK9,
ERO1A, AC073333.1, AC021351.1, ENSG00000235370, AC090957.1, ENSG00000271779, RPL21, CCDC93, ENSG00000272980, ENSG00000226553, NCOA1, RALGDS, IQGAP1, GLI3, ZNF287, TMTC2, UBE2J1, ELL3, ENSG00000278045, AC007620.2, SERINC3, KILH, POU3F2, ENSG00000226394, PEX7,
LINC02321, PDCD5, CDKN3, STX4, IFT54, ENSG00000280607, ZNF211, BRD9, RNASEK, QPRT, RUFY2, PRKD1, PPP1R14B, VMA22, RNU6-1215P, ZFX, LOC101927687, SRP19, MCM3AP-AS1, PCOLCE2, ARL5A, NOVA1-DT, RNA5SP223, ZMYM4, AC104521.1,
TRAJ12, ENSG00000227710, LOC105371597, RNVU1-27, PRDM8-AS1, RAD17, TAF12, AC015802.3, PRKCB, AC002094.4, RPS27AP12, ENSG00000258513, MIR4299, ELMOD1, LSM3, PRDM5, SLC4A3, COL18A1-AS2, EPHA1, ENSG00000254678, CNOT11, SP7, EDEM1, SEPTIN1, CCNB1IP1,
ENSG00000267314, NBPF26, TTPAL, BTBD19, PRKCA, ENSG00000240216, CARMIL1, ZNF622, AP1M1, AL512288.1, FAM117A, GK5, TMEM51-AS2, CYTIP, CARNS1, MAPK10, PORCN, NOP14, TMBIM6, AL512598.1, TMEM263, BLZF1, CD300LG, SERP1, LDHA,
TSLIG1, ENSG00000181097, MIR512-2, RAB33B-AS1, LINC01332, C4orf33, NF2, RBAK-RBAKDN, VBP1, SLC41A1, CABLES1, AC108134.2, RNU6-682P, C2orf78, AP001172.1, TMEM80, ENSG00000236062, GUCY1A1, H4C16, LINC00698, ENSG00000265469, TCF7L2, SH3TC1, ARMC2, AC008073.1,
ENSG00000283270, MS4A7, CHD3, DYNLT2, SIRT7, ENSG00000231525, TRBC1, CHRNA3, ENSG00000254481, RAB26, PLXNC1, ENSG00000246851, AMZ2P1, DLAT, UBN2, RNA5SP250, MIR6089, PDIA3, AGO1, MILR1, HYAL1, DTD2, AL139237.1, PIP5KL1, VWA1,
SUN3, AC068831.6, ENSG00000220804, KLC4, RHPN2, SPINT1, ENSG00000236617, SACS, GNG2, AC012676.3, VAPB, GLRX, PCDHB2, ENSG00000281311, ENSG00000240429, G3BP2, RFC1, RPL36P6, BICD1-AS1, AKR1E2, LOC105371200, FNTB, BFSP1, SNX11, AC090607.5,
AP002770.1, MAST4, PLCB3, EN1, CHN2, ENSG00000251196, ZFP36L2, MRNIP, ENSG00000235501, XPOT, LARS1, SFTPC, UNC50, ZNF8, MEAF6, RNU6-384P, ATP10D, PTPRH, FAM89B, PAM, EGR2, TM4SF19-AS1, LBH, OXCT1, UNC13B,
POMK, ENSG00000213885, CNOT3, LINC02274, POLE, ELMO2, AC116351.2, STEAP1, UPK3A, AC011611.2, AL162311.3, DNAAF11, DSCR8, CDC42EP4, RARB, NADK2, SOX12, ZNF684, AHCYL1, ABHD6, ENSG00000279613, DOK4, VPS9D1-AS1, RPL23AP82, A1BG-AS1,
AC108693.2, PRKCH-AS1, CDK10, ENSG00000279748, LINC02577, LRRC31, AC034234.1, CSRNP2, LMTK2, TTL, RGS6, AC064802.1, SNHG15, CARNMT1, ANTKMT, GNLY, ENSG00000255921, ERC2, UNC13A, PKP1, TSTD1, EVPL, CCT7, DUSP28, ENSG00000254348,
RTL10, LINC00877, PPIF, CUTC, IL20RB, MBTD1, TLE1-DT, ANKS4B, ENSG00000256591, ARVCF, KANK2, ZNF865, SORCS1, OSBPL9P1, SMIM12, AC015967.1, IFT22, RAB3GAP2, USP50, MIR3912, PTMA, MMRN2, NRDE2, PTPRG, DNAH2,
PAK4, LINC02432, PKN1, SNRPB, MGMT, NOL4, LRRTM3, ENSG00000280359, AL354892.2, APBA2, SERGEF, BEX2, ENSG00000214369, ACTR10, DIRAS1, WFIKKN1, SLC38A12, CTTN, CEP192, PANX1, CYFIP1, PLEKHJ1, ODAD3, AL353801.2, ENSG00000260159,
STT3B, TTI2, LINC01582, PRSS36, WT1-AS, MRPS5, LITAF, ENOSF1, B3GNT7, ENSG00000259353, WAPL-DT, ENSG00000256464, HEXA-AS1, HYPK, IER5L, HAO2-IT1, RHOF, ADAMTS15, TNNT1, SLC12A3, C19orf81, S1PR2, AP002433.1, CDC42EP3, AFP,
TAPT1, MYO9B, PPP6R3, RNF145, IGBP1, MYRFL, ENSG00000283580, AC009509.2, UBE2R2, NOVA1, PRAC1, CENPU, RPL7P60, OTUD7A, TMEM114, PAXIP1-DT, ENSG00000269590, ENSG00000273154, NSDHL, LINC01348, SERPINC1, TNRC18, ZNF581, AC005256.1, ENSG00000241143,
LOC105375903, HTR1E, ENSG00000225513, GTF2H2C, ALG1L9P, TWF1, GTF3C1, CLDN14, TAPBP, ERN2, SCN3B, STAP2, LOC400627, BCL7C, MED13L, ATP1B1, GATD1, ENSG00000273724, RN7SL594P, RNF34, ENSG00000224427, LINC03063, PRTFDC1, ASB13, MORC1,
SGK2, SMIM10L2A, SNORA67, MICAL1, DNAH5-AS1, ENSG00000219375, CCND3, AC012313.7, BAIAP3, PALB2, LINC02633, MCPH1-DT, SLC7A2, KRR1, THAP1, RN7SL76P, ENSG00000280247, RNVU1-19, ENSG00000226284, EPHB4, CCDC192, AC026124.2, ENSG00000064489, PRTN3, CNTLN,
ENSG00000231881, ARMC12, CDH3, HAUS6, ZCCHC4, ENSG00000283117, ENSG00000255236, ENSG00000232725, POMP, NLN, WWOX, LOC105369728, ZSCAN25, ENSG00000255292, TIPIN, LINC02293, NQO2-AS1, ATRAID, THNSL1, AC087623.2, AP001469.3, APEX1, DBT, SIM2, GCFC2,
KBTBD7, KANSL3, TBC1D10A, KIF18B, RTN4, IFT43, WFIKKN2, DAGLB, DNM1P47, NOL3, ATP7A, ELFN2, ENSG00000279900, ERF, MAPK12, POFUT2, ENSG00000218803, CHMP3, ENSG00000272146, YWHAZ, BAD, CNTNAP5, FGF5, SCGB1A1, MYH16,
COSMOC, ENSG00000267299, GOT2, ENSG00000245552, RPS15AP24, MARK2P5, SMOC2, MTARC2, JAKMIP1, RBM14-RBM4, ENSG00000133961, SLF2, HAPLN3, ATXN2, ENSG00000228288, FABP5P5, ELAC2, CORIN-AS1, DTX2, AL355076.2, TRMU, CENPPP1, SHC2, SPSB3, LRP3,
GRAMD1A, TMSB10, SSPN, AFF2, ENSG00000256155, AC125603.3, CENPN, MIR4259, ENSG00000250299, AC010654.1, LOC645967, CCL3L3, ENSG00000283663, DLG3, AL078587.1, VTRNA2-1, ATP6V0A4, APOLD1, CTTNBP2, TMEM144, CENPP, RN7SL328P, NUDT6, ARID5B, PHF11,
ABHD13, PTCD3, ENSG00000253912, MIR3189, PARD3B, RNA5SP106, ENSG00000234350, AL157373.2, AC092067.1, MED1, SRRD, MGAM, TRIM59-IFT80, USP40, ENSG00000272647, CXorf38, H3P1, EXOC6B, GMPR2, DYRK3, RNA5SP146, CLCN7, TRPV6, NPL, ENSG00000275198,
PLPPR3, NDUFC2-KCTD14, GLUD1, MSH2, NPW, ENSG00000253086, CASZ1, SFI1, TMPPE, LCP1, GOPC, C12orf43, ENSG00000276685, AC013394.1, ENSG00000227817, GORASP1, MRPS9, BAG2, CHEK1, ENSG00000283390, TDRKH-AS1, CAMK1, AL096677.2, DSC2, PAK1,
MYO18B, PPIC, AC017100.1, TBCK, ENSG00000230021, RN7SL159P, CYP2B7P, LAMA5-AS1, LRRC8C-DT, PSG4, PRANCR, AC068189.1, NOD1, AL021393.1, BCL3, MIR1266, GOLM1, MAB21L3, WAPL, SOCS6, AC018552.3, AC002094.2, ENSG00000282852, DNAJB6P6, NLGN2,
ENSG00000251445, GDPD3, TTC31, DGCR10, ROPN1L, MAPK6-DT, ENSG00000280537, RB1CC1, MRPL3, LSM14A, LOC100996437, SEMA3F, DYRK4, NAXD-AS1, MAP1LC3B, ARHGAP22, C3orf62, ENSG00000178882, SMG1P1, H3C7, SDAD1, CARD19, ZNF74, ENSG00000225746, CFAP61,
FRRS1, AC093627.3, VRK3, TRIM25, AC005726.1, KIF11, ZNF585A, CAPG, ENSG00000273677, IGLV2-33, ADAR, REEP4, CCDC181, MIR326, CDH18, ENSG00000214106, PSMD9, RASD2, ZNF761, MELTF, FAM184B, ZNF607, ENSG00000256594, ENSG00000250222, BCKDK,
NKILA, ENSG00000258256, GLTPD2, ENSG00000234961, CCDC78, AL035691.1, HBG2, AC008406.3, ZNRF2, SNORD3J, SHISA9, ENSG00000257252, AC004908.2, DDA1, RNA5SP162, PNMT, ENSG00000250562, LUZP1, SYNCRIP, ESPNL, ENSG00000266117, TGFB3, CTNNA1, PIGT, ARAP3,
AC068898.1, ZNF740, ENSG00000229715, RN7SKP152, CU104787.1, EEF1A2, PSMB6, RNU6-484P, PTAR1, NSMF, ASCC2, ENSG00000267623, ASNSD1, ENSG00000279369, SBNO1-AS1, JMJD1C, ZNF561-AS1, SNX21, ZMYND15, TPCN1, ENSG00000256035, SLC3A2, PDXK, NDUFS6, RN7SKP11,
ENSG00000253897, RN7SKP54, LDAH, AL035425.2, SSH2, BTBD10, EFCAB6-DT, SLC25A1, MYCL-AS1, PRPF39, NUP205, TRBJ2-6, WBP11, ENSG00000227702, RNF135, DUS4L, IP6K1, CSTF2, TEX29, SEPTIN7P13, SSR4, NR0B2, MXRA5, CYP1A1, ENSG00000145979,
QARS1, AC092140.1, AC117394.2, AC004233.2, VPS11, KIF3A, SLC18B1, RPL27A, OGFOD3, BTG2-DT, TSPYL6, AP005264.1, MIR6514, ENSG00000243304, ENSG00000232946, RNVU1-3, AGAP1, ENSG00000237352, ARSG, PDZD9, SLC7A11, EMID1, AC099541.1, RAB3D, SIAH1,
WDR93, TANAR, AL513320.1, ATP5ME, SLC41A3-AS1, RPL36AP21, SLCO1A2, UXS1, LINC02356, EEF1GP7, MGAT4B, MIR3613, NDFIP2, KANSL2, SLC25A12, LINC01794, ZNF606, MDFI, SPTB, ZNF502, MLST8, IRAK4, KMT2A, AC003035.1, DDX11,
PLCD1, CAV2, FGF4, PMPCA, ENSG00000203441, NKX1-2, CYP20A1, DBI, PDZD7, ARF1, TNFAIP6, CNNM3, DENND2B, FTO, ENSG00000279198, LTN1, ENSG00000201931, ENSG00000280890, SPRING1, BLOC1S3, TRAPPC1, ALOXE3, PRR16, ENSG00000233836, NCKAP5,
TBCEL, AC005726.3, ENSG00000196951, CEP70, ENSG00000235790, CIITA, SLC67A2, ENSG00000264431, ENSG00000250622, GATB, CCDC73, LINC01399, ZFP42, UBXN4, RPS15A, ZNF692, ENSG00000283208, ENSG00000253234, NEU2, GUSBP1, C19orf38, PDCD7, DENND5A, ENSG00000249755, ZNF415,
RN7SL612P, PALM2, TOX4, YPEL1, AC004477.3, FOXA3, ANKHD1-EIF4EBP3, LOC105373411, MT-ND1, SPRR3, SNORA17A, AC073508.3, NRXN1-DT, TATDN1, PTPRB, CMTM6, UGT2B28, PCNA, BAMBI, CELSR2, LOC124902694, KCND3-IT1, TRAM1, GADD45A, ENSG00000267518,
LRRC9, ST20-MTHFS, CDH13-AS2, ENSG00000274527, SLC38A2-AS1, DNAJC5B, EPS15L1, KCTD21, TRIP11, OPRD1, E2F2, KCNN1, VANGL2, EIF5B, SMLR1, CECR2, MXD1, GPSM2, PHKA2, AC128687.2, AL133410.2, MAP3K10, AC243654.3, CARF, ENSG00000255513,
PSMC3IP, ARAP2-AS1, MT-RNR1, MMP15, DACT3, XNDC1N, MIR3682, INTS6L, LOC101929718, NME4, AL117332.1, HTRA3, SLC25A4, SNRK, C2orf15, LOC101929488, SLC39A2, AC092718.4, GGT7, RSRC2, MAP3K9-DT, ACAT1, AC022916.1, AC005546.1, PHGR1,
IKBKB-DT, AC019254.1, AC130343.2, AC007036.2, DLG5, ENSG00000265946, RGCC, MORN3, ENSG00000233509, LINC02139, REST, AL139142.1, ZNF253, MIR153-1, MFAP1, ENSG00000226945, MIMS1, ENSG00000168852, BET1, AFAP1L1, IBA57, RPL31P29, FGR, ZNF33A, ENSG00000225259,
FXYD6, CCDC178, LOC286177, MARS2, PARP16, SPATA1, IL2RG, SLC60A1, ENSG00000177337, RPL21P116, SAMD4B, SAP30BP, GSDMC, FOSL2, LINC02985, CCNP, ENSG00000260571, TTLL13, ZFAS1, TFB1M, GYG2, NFYB, MIR933, CUL1, AC011466.3,
LOC105370941, AAGAB, APOD, TBR1, ENSG00000250986, SACK1E, ENSG00000231622, ENSG00000273345, GRM4, LOC100128362, GRM7-AS3, BMS1P1, ENSG00000257767, KDM8, TRIM21, LINC01549, RPL17P41, AC074138.1, AC017104.1, PPP1R12B, RBMS1, CBX4, PRPF39-DT, RSF1, AC104653.2,
NOL12, VPS50, SNORA60, RARRES1, CFAP69, LINC02210-CRHR1, AC104564.4, TMEM115, PRXL2A, TCAP, RPS12, SPTBN4, C20orf204, ENSG00000235513, EIF2B1, PIP4P2, PPP1R3B-AS1, AP1B1, ZNF229, RHOV, RBM15, ELFN1-AS1, RORB, ENSG00000249152, NOP35P1,
ENSG00000283224, ENSG00000269954, MIR6863, ENSG00000234283, FOXJ2, EIF4A3, ENSG00000242602, ENSG00000272502, FZD4, AMD1, POLR2M, GPR137B, ENSG00000260714, ADCK1, C16orf95, SNORD115-3, PDCD1, EIF2AK1P1, ZFAND5, ENSG00000258711, ENSG00000259265, MRGPRX11P, LY96, LINC02018, DYNLT2B,
WNT7B, EGLN2, ZNF639, OR2S2, SDK1, MYL12B, LOC107984761, CELF2, ENSG00000258285, AL161431.1, ENSG00000233203, AADACP1, LOC101927702, FAM90A1, ENSG00000234647, SPECC1, MDM2, CCND2, FRMD4A, VLDLR, PATL1, TMEM243, TAS1R1, NOLC1, LINC01993,
SEM1, ARCN1, CABP1, KRTAP9-6, NOTCH2, FALEC, DNAJB1, AL844908.2, RFWD3, NOTCH1, SEC22C, DNAJC27, GBP1, RNU7-71P, TMEM236, RPS15P9, CADM1, LOC124903523, HOXB7, ZIC4, MIR550A2, PLA2G7, GIGYF2, NUTM2A-AS1, SELENOOLP,
PARP15, KCNE5, LINC02122, ABHD15, ACVR1B, C18orf32, NDUFA8, SLFN13, PRDM10, H3-7, SH2D1A, ENSG00000233270, SMIM43, ENSG00000268279, LINC00278, MORN5, RTN1, ATP5PBP1, RNA5SP123, EIPR1, RPS10-NUDT3, ENSG00000272259, EFR3A, MST1L, COQ9,
CCDC146, MAP1S, ENSG00000269681, LINC02614, MIR301B, ENSG00000261071, EXOSC2, FAM133A, DYNC1I2, SERPING1, INTS2, ENSG00000236255, VPS8, PPARD, C1orf56, DNLZ, COPS4, RN7SL856P, AC092675.1, MIR8074, ANKRD13C, LINC01303, STON1-GTF2A1L, AP000842.1, ABLIM2,
ZNF433-AS1, HECW2, LOC101928893, ENSG00000226840, CCDC194, ECD, MRPS35, ANKRD52, ENSG00000258384, FBXL6, AMBP, ATP5IF1, RAB3IP-DT, INO80E, TNFSF13, SRF, JAG1, CEP89, SCAF4, ERGIC3, CCDC190, GLRX3, CPSF3, AC026688.2, UBE2E2-DT,
RAB25, ACTN1-DT, TRUB2, ZNF250, LNCPRESS1, NDRG4, EDARADD, PAEP, AL049840.4, SLC2A4RG, ENSG00000232504, NAPSA, ENSG00000264057, LOC101928008, ENSG00000279713, BBC3, PAMR1, MT-CO1, ENSG00000270902, AL732314.6, LINC03235, FKTN-AS1, CACNA1D, MCOLN2, AL133304.3,
RAB42, AL050344.1, MIR4757, RRN3, MYCL, TNFRSF10C, AOPEP, ENSG00000220291, SMTNL2, AL158817.1, MME, MTMR8, DMXL1, PDE6D, DAXX, BCAS3, FBXO3, ENSG00000237138, RGS9, HOXA10, PRC1, FXYD5, TRPC4, RANGAP1, COL27A1,
GUCD1, CMKLR1, C14orf39, PLAU, CCDC158, CERT1, EIF1, UBAP2, ACSL6, KIAA0232, GNA14, RDH14, MATN2, RP9, RPL24P4, MT-TV, SSBP2, RNU6-821P, PXDNL, TMEM101, EML6, ENSG00000145075, CELF3, MIR219A2HG, RRAGB,
ENSG00000270876, MCTP1, LINC00624, MRPS33, HYAL3, DYNC1H1, CCDC163, ENSG00000257839, SP140, KRT17, LINC00200, SCNN1B, FRG2KP, AC103925.1, NTRK2, ADGRE1, PWWP2B, FBXL16, RNU6-572P, DNA2, CHAC1, ENSG00000283411, POLR2J3-UPK3BL2, ENSG00000257622, NAP1L4,
STARD3NL, SIM1, ADAMTSL3, SRP14-DT, KDM2A, ZDHHC16, RN7SKP160, ACTL8, BCL2L2-PABPN1, ANLN, ZMAT3, LINC02723, ENSG00000283368, WWC2-AS2, PLEKHH1, AL050403.2, MFSD1, ACSM1, TDRP, MGAT4A, ZFHX3-AS1, SHH, NTNG1, ANKRD26, SLC44A2,
LOC105371559, IFI27L1, GAS2, B3GAT3, H2AC20, MRPL15, LINC00972, HDAC1, ENSG00000273750, MIPEPP3, MMP11, VEZF1, GPM6A, AIF1, SLC39A1, LOC388282, NDFIP2-AS1, RPUSD4, SLC16A9, AC011495.3, CARS2, BTN2A3P, TRPV2, DPP8, CSMD1
